Structure: SAADL
Species: Caenorhabditis elegans
Database: Alliance of Genome Resources curated wild-type expression
Description: Ring interneuron, anteriorly projecting process that runs sublaterally
Identifier: WBbt:0005007
Parent terms: is a SAA; is a head neuron; is a embryonic cell; part of ventral ganglion (ant)

Genes expressed here (42):
- ceh-48 (One cut domain family member): (L4 larva Ce, in situ reporter) PMID:32814896
- gcy-2 (pseudo): (Nematoda Life Stage, in situ reporter) PMID:33378642
- srh-15 (Serpentine Receptor, class H): (Nematoda Life Stage, in situ reporter) PMID:33378642
- acc-1 (Acetylcholine-gated chloride channel subunit acc-1;Ligand-gated ion channel 50): (Nematoda Life Stage, in situ reporter) PMID:26705699
- ceh-74 (Homeobox domain-containing protein): (L4 larva Ce, in situ reporter) PMID:32814896
- ceh-88 (Homeobox domain-containing protein): (L4 larva Ce, in situ reporter) PMID:32814896
- unc-17 (Vesicular acetylcholine transporter unc-17): (Nematoda Life Stage, in situ reporter) PMID:26705699
- acr-2 (Acetylcholine receptor subunit beta-type acr-2): (Nematoda Life Stage, in situ reporter) PMID:33378642
- acr-15 (Acetylcholine receptor subunit alpha-type acr-15): (Nematoda Life Stage, in situ reporter) PMID:17081982
- rig-6 (Contactin rig-6): (Nematoda Life Stage, in situ reporter) PMID:19341471
- nlp-49 (Neuropeptide-Like Protein): (Nematoda Life Stage, in situ reporter) PMID:30201834
- lin-41 (Protein lin-41): (Nematoda Life Stage, expression assay) PMID:35622497
- ceh-41 (Homeobox domain-containing protein): (L4 larva Ce, in situ reporter) PMID:32814896
- ceh-100 (Homeobox domain-containing protein): (L4 larva Ce, expression assay) PMID:32814896
- unc-42 (Homeobox protein unc-42): (Nematoda Life Stage, immunohistochemistry) PMID:10207148; (Nematoda Life Stage, expression assay) PMID:34165428; 2 more
- npr-1 (Neuropeptide receptor npr-1): (Nematoda Life Stage, in situ reporter) PMID:12410311
- ceh-82 (Homeobox domain-containing protein): (L4 larva Ce, in situ reporter) PMID:32814896
- ceh-89 (Homeodomain-only protein): (L4 larva Ce, expression assay) PMID:32814896
- ceh-44 (Homeobox protein cut-like ceh-44): (L4 larva Ce, expression assay) PMID:32814896
- grk-2 (G protein-coupled receptor kinase 2): (Nematoda Life Stage, in situ reporter) PMID:28968387
- unc-8 (Degenerin unc-8): (Nematoda Life Stage, in situ reporter) PMID:33378642
- ceh-24 (Homeobox protein ceh-24): (L4 larva Ce, expression assay) PMID:32814896
- ceh-18 (Homeobox protein ceh-18;POU domain protein): (L4 larva Ce, in situ reporter) PMID:32814896
- ceh-9 (Homeobox protein ceh-9): (Nematoda Life Stage, in situ reporter) PMID:33378642; (L4 larva Ce, in situ reporter) PMID:32814896
- ceh-39 (Homeobox protein ceh-39): (L4 larva Ce, in situ reporter) PMID:32814896
- zfh-2 (Zinc Finger and Homeobox;Zinc finger homeobox protein 4;Zinc finger protein): (L4 larva Ce, expression assay) PMID:32814896
- lim-4 (LIM/homeobox protein lim-4): (Nematoda Life Stage, in situ reporter) PMID:10421632; (Nematoda Life Stage, in situ reporter) PMID:33378642; 1 more
- vab-3 (Paired box protein 6 homolog): (L4 larva Ce, in situ reporter) PMID:32814896
- lad-2 (Ig-like domain-containing protein;Neuroglian): (Nematoda Life Stage, immunohistochemistry) PMID:18195110; (Nematoda Life Stage, in situ reporter) PMID:18195110; 1 more
- ceh-21 (Homeobox protein ceh-21): (L4 larva Ce, in situ reporter) PMID:32814896
- glr-4 (GLutamate Receptor family (AMPA)): (Nematoda Life Stage, in situ reporter) PMID:11222641; (Nematoda Life Stage, in situ reporter) PMID:33378642
- ceh-38 (Homeobox protein ceh-38;One cut domain family member): (L4 larva Ce, in situ reporter) PMID:32814896
- flp-7 (TPMQRSSMVRF-amide 2): (Nematoda Life Stage, in situ reporter) PMID:33378642; (Nematoda Life Stage, in situ reporter) PMID:15236235
- rig-5 (Ig-like domain-containing protein): (Nematoda Life Stage, in situ reporter) PMID:19341471
- srx-3 (7TM GPCR serpentine receptor class x (Srx) domain-containing protein): (Nematoda Life Stage, in situ reporter) PMID:29293491
- sox-3 (Transcription factor sox-3): (Nematoda Life Stage, RNA in situ) PMID:26153233
- C15C8.4 (Alpha-2-macroglobulin RAP C-terminal domain-containing protein): (Nematoda Life Stage, in situ reporter) PMID:33378642
- flp-12 (FMRF-Like Peptide): (Nematoda Life Stage, in situ reporter) PMID:15236235
- ceh-30 (Homeobox protein ceh-30): (L4 larva Ce, in situ reporter) PMID:32814896
- pdf-1 (Pigment dispersing factor homolog pdf-1): (Nematoda Life Stage, in situ reporter) PMID:23143519; (Nematoda Life Stage, in situ reporter) PMID:33378642
- lgc-52 (Ligand-gated ion channel 50): (Nematoda Life Stage, in situ reporter) PMID:34388373
- ceh-58 (Homeobox domain-containing protein): (L4 larva Ce, expression assay) PMID:32814896
